microRNA set: response to denervation involved in regulation of muscle adaptation (GO:0014894)
Species: Rattus norvegicus
Database: miEAA, GO Annotations indirect mature

microRNAs (2):
rno-miR-27a-3p, rno-miR-23a-3p
